# mantle zone of PCx

Organism: Mus musculus
Source: Enrichr library Allen Brain Atlas
Set type: genes expressed above or below the brain average in a brain structure
Resource: http://www.brain-map.org/

Up-regulated or higher (301):
A2ml1, Abcb6, Abcd2, Abhd14a, Abtb1, Acap1, Acrv1, Acvr1c, Adam33, Adamts9, Adrb1, Afap1l1, Agmat, Akirin1, Alg6, Ammecr1l, Anxa11, Ap4s1, Arfgap3, Arhgef25, Arl5c, Arpp19, Atg4c, Atoh8, Blnk,
Bmp1, Brd7, C17ORF59, C17ORF96, C7ORF25, Cables1, Cacnb4, Cacng2, Cadm2, Camk1g, Camta2, Cav2, Ccdc86, Cchcr1, Cckbr, CCL21, Ccng1, Ccng2, Ccnt1, Cdc26, Cdh12, Chmp7, Chrm3, Chrnd, Cldn17,
CLEC18B, Cntn3, Coch, Coq9, Creb3l4, Cry2, Crybb1, Ctnna2, Ctu1, Cux2, CXORF56, Cyrib, D130043K22Rik, Dact2, Dcaf5, Dcbld2, Dctn6, Ddx19a, Dennd5b, Dhrs3, Dhrs7c, Hrh2, Dkkl1, Dlgap3, Dolpp1,
Dpep3, Dpp8, Dpy19l1, Dusp3, Dusp6, Dut, Dym, E2f3, Efhd2, Efna1, Efna5, Efnb1, Egln1, Enc1, Exoc8, Extl1, Extl3, Eya4, Fadd, FAM205A, Fam8a1, Ferry3, Fgfr1op2, Foxn4, Foxo3,
Gask1b, Gba2, Gca, Gipc1, Gipr, Gpr20, Gpr21, Gsc2, Gsdma, Hecw2, Hoxa3, Hoxc12, Hoxd12, Hpgds, Hs6st3, Id2, Ier5, Igfbp6, Igsf5, Igsf9b, Il17ra, Insm2, Itgav, Itpa, Jdp2,
Jsrp1, Katnal1, Kcnb1, Kcnh5, Kcnh7, Kcnq5, Kcnt2, KIAA0101, KIAA1107, KIAA1549L, KIAA1715, Klf10, Klhdc1, Krt77, Leng9, Lmtk2, Lrrc4c, Lrrc57, Lrwd1, Lsm6, Hgf, Mical1, Mical2, Mllt3, Mmadhc,
Mphosph6, Mras, Mtus2, Myl4, Mylk3, Myo18a, Myo1b, Myo9b, Ncf2, Ndfip2, Nectin3, Neto2, Nexn, Nlk, Nmd3, Nol4, Npnt, Nr4a1, Oip5, Or10j5, Or2b11, Or52h1, Otud7b, P4ha3, Padi3,
Pak5, Pamr1, Pcdh7, Pcdhb4, Pde8b, Pdk1, Pdp1, Pdzrn3, Per1, Pik3r1, Pip5k1c, Pir, Pitpnm2, Pitx3, Pak1, Pknox2, Plekha4, Plxnd1, Polr3h, Pou5f2, Ppid, Ppm1l, Ppp1r37, Ppp1r3f, Prex1,
Prickle1, Prokr1, Prpf39, Prrg3, Psmc3, Ptn, Ptpn11, Qtman, R3hdm1, Rab6a, Raph1, Rassf3, Rfc5, Rftn2, Rgs4, Rhobtb2, Rnf146, Rnf214, Rorb, Ros1, Rpap3, Rpp25, Satb2, Sel1l3, Selenok,
Septin8, Serp2, Serpinc1, Setd2, Sgsm3, Sidt1, Sinhcaf, Slc27a5, Slc30a4, Slc39a1, Slc4a11, Slc60a1, Slc9a9, Smtnl1, Snai1, Snw1, Soat2, Sorcs1, Spag5, Spats2l, Spire1, Spry2, Srpk2, Srpx, Stard3,
Stard8, Stx1a, Synpo2l, Syt12, Sytl2, Tbc1d30, Tcof1, Tdg, Thbs4, Timm17b, Tlnrd1, Tmem132d, Tmem14a, Tmem196, Tmem215, Tmem86a, Tnfrsf11a, Tnnc1, Tnnt3, Tnrc18, Top2b, Trak2, Tspan11, Tspan5, Ttc7,
Ttll11, Ubtd2, Ucp1, Utp25, Vasn, Vip, Vipr1, Vopp1, Vps26c, Vps8, Wdr5, Wdr83, Wnt10a, Wnt9a, Ykt6, Ypel3, Zbed3, Zbtb16, Zbtb45, Zdhhc2, Zdhhc8, Zfp281, Zfp697, Zfp830, Zic4,
ZNF280B

Down-regulated or lower (300):
A2m, Aarsd1, Abat, Abhd4, Ache, Adam28, Adamts16, Adamts2, Adcy5, Akna, Akr1d1, Aldh1l1, Aldoc, Amigo2, Ampd3, Amy2b, Ano6, Hap1, Apool, Aqp4, Arhgap36, Arhgef10, Atf3, Atic, Atoh1,
Atp11a, Atp13a4, Atp1a2, Atp5pf, Avil, Axin1, Baiap3, Bambi, Bcan, Bcs1l, Bpifa1, Btc, C15ORF26, C16ORF62, C1ql2, C1qtnf6, Ca2, Cachd1, Cacng5, Calb2, Capza1, Carhsp1, Cbx5, Ccdc106, Cd74,
Cd81, Cdh23, Cdk5, Cdkn2c, Chst2, Ciao1, Clic6, Cmtm5, Cmtm8, Col11a1, Col5a2, Col9a1, Cp, Csf1, Ctnna3, CYP2J2, Daam2, Dbi, Dcn, Dlk1, Dll1, Dock6, Dppa4, Dpysl3, Dpysl5,
Ece2, Eddm3b, Efemp2, Ehd4, Elmo1, Elmo3, Elof1, Eml6, Endod1, Enox2, Entpd2, Evi2a, Exosc3, F2r, Fa2h, Fads1, Fam161a, Fbxl13, Fbxl4, Fcgrt, Fgfr1, Fhl1, Fnta, Fstl1, Fzd8,
Galnt1, Galr1, Gch1, Gemin4, Get1, Gfap, Gfra1, Gfus, Gja1, Gjc3, Glb1l3, Glo1, Glp1r, Glra1, Glra2, Gltp, Glud1, Glul, Gmps, Gpc5, Gphn, Gpn3, Gpr101, Gpr139, Gpr171,
Gpr37, Gprc5b, Gpx3, Grb10, Hand1, Hcrtr1, Higd1a, Hmga1, Hopx, Hs6st2, Htr2c, Igdcc4, Igf2, Il17rb, Il17rc, Inpp4b, Isl1, Isoc1, Isyna1, Itih3, Jkamp, Jmjd8, Kcne4, Kcnh8, Kcnj13,
Kctd9, Krt14, Lgals8, Lhfpl3, Lhx5, Lrig1, Mafk, Mageb1, Maged2, Mapk3, Ebf3, Marchf8, Masp2, Mc4r, Mep1b, Mettl21a, Mlc1, Mmp15, Mobp, Mog, mt-Nd3, Mag, Mtss1, Mvk, Mylk,
N4bp2, Ncam1, Ndrg1, Ndrg2, Necab2, Nfyc, Nit2, Nrg4, Nrp2, Nrsn2, Nts, Oprm1, Os9, Pacs2, Pbx3, Pcbp3, Pcsk6, Pdgfrb, Pdlim2, Pelo, Pgm1, Pknox1, Pla2g4c, Plcd1, Pld2,
Plod1, Plxdc2, Pofut2, Polr2m, Ppp2r2b, Mbp, Prkn, Prmt2, Prr18, Prr5l, Ptgds, Pmp22, Qki, Radil, Rasgrp3, Rbm4, Rec8, Ret, Rfk, Rftn1, RNASET2, Rnf13, Rps24, S100a16, Samhd1,
Scand1, Scarb1, Scg2, Sdc4, Sebox, Selenop, Sema4g, Sema6d, SERPINB1, Serpinf1, Serpinh1, Shisal1, Slc10a4, Slc17a6, Slc18a1, Slc2a5, Slc33a1, Slc34a1, Slc36a4, Slc38a1, Slc38a4, Slc39a12, Slc5a3, Slc6a11, Slc6a12,
Slc6a9, Slc8a3, Slc9a8, Slco3a1, Smoc1, Sms, Sntb1, Snx20, Snx22, Sox13, Sparc, Spats1, Spint2, Stab1, Stat3, Stx16, Suv39h2, Tacr3, Me1, Tfpi, Timp1, Tmem106c, Tmem176a, Tmem63a, Tmprss11a,
Tmtc4, Tmub1, Tmx1, Tppp3, Trabd, Tspan4, Tulp4, Txnip, Tyr, Ubd, Vat1, Vat1l, Vim, Vsx2, Wdr6, Wsb1, Wscd1, Xbp1, Zbtb20, Zcchc12, Zfhx3, Zfp423, Zfp521, Zfp618, Zng1
